symmetric cell division
Canis lupus familiaris, Gene Ontology annotations

Cell division in which both daughter cells are of the same type.

Identifier: GO:0098725
Parent terms: is a cell division
Aspect: biological process
Evidence codes: IEA electronic annotation

Genes annotated directly (1):
- SAPCD2 (suppressor APC domain containing 2): involved in, IEA
